nitrate-related iModulon
Escherichia coli K-12 MG1655, iModulonDB, dataset precise278

Function: Nitric oxide response
Category: Biological Enrichment
Method: independent component analysis of an RNA expression compendium
Expression variance explained: 0.00%

Member genes:
- hcr (b0872): NADH oxidoreductase [Energy production and conversion]
- hcp (b0873): protein S-nitrosylase [Energy production and conversion]
- narG (b1224): nitrate reductase A subunit alpha [Energy production and conversion]
- narH (b1225): nitrate reductase A subunit beta [Energy production and conversion]
- narJ (b1226): nitrate reductase 1 molybdenum cofactor assembly chaperone [Energy production and conversion]
- fdnG (b1474): formate dehydrogenase N subunit alpha [Energy production and conversion]
- fdnH (b1475): formate dehydrogenase N subunit beta [Energy production and conversion]
- fdnI (b1476): formate dehydrogenase N subunit gamma [Energy production and conversion]
- yoaG (b1796): DUF1869 domain-containing protein YoaG [Function unknown]
- yeaR (b1797): DUF1971 domain-containing protein YeaR [Inorganic ion transport and metabolism]
- hmp (b2552): nitric oxide dioxygenase [Energy production and conversion]
- ygbA (b2732): protein YgbA [Function unknown]
- yhhQ (b3471): putative queuosine precursor transporter [Intracellular trafficking, secretion, and vesicular transport]
- ytfE (b4209): iron-sulfur cluster repair protein YtfE [Cell cycle control, cell division, chromosome partitioning]
